# KEGG_MEDICUS_REFERENCE_INS_AKT_SIGNALING_PATHWAY

Organism: Homo sapiens
Source: MSigDB 2026.2.Hs, KEGG MEDICUS pathways

Pathway Definition from KEGG: INS -> INSR -> IRS -> PI3K. INS-AKT signaling pathway. Pathway ID: N01708. Pathway type: Reference. Pathway class: nt06325 Hormone/cytokine signaling.

Members (11):
- IRS4 (insulin receptor substrate 4)
- PIK3R2 (phosphoinositide-3-kinase regulatory subunit 2)
- PIK3CB (phosphatidylinositol-4,5-bisphosphate 3-kinase catalytic subunit beta)
- IRS1 (insulin receptor substrate 1)
- IRS2 (insulin receptor substrate 2)
- PIK3R1 (phosphoinositide-3-kinase regulatory subunit 1)
- INSR (insulin receptor)
- PIK3R3 (phosphoinositide-3-kinase regulatory subunit 3)
- PIK3CA (phosphatidylinositol-4,5-bisphosphate 3-kinase catalytic subunit alpha)
- INS (insulin)
- PIK3CD (phosphatidylinositol-4,5-bisphosphate 3-kinase catalytic subunit delta)

Exact source: N01708
